Relations of Homo sapiens IL17F in curated interaction databases, through Pathway Commons

IL17F interacts with BICD2 (BioGRID) [PMID 33961781]; BRD4 (BioGRID) [PMID 33961781]; C1GALT1C1 (BioGRID) [PMID 33961781]; C20orf141 (BioGRID) [PMID 33961781]; CCDC28A (BioGRID) [PMID 33961781]; CHRNA5 (BioGRID) [PMID 33961781]; CREM (IntAct) [PMID 22184122]; ESR2 (IntAct) [PMID 33179750]; FAT1 (BioGRID) [PMID 33961781]; GFI1 (IntAct) [PMID 33179750]; GFI1B (IntAct) [PMID 33179750]; GMCL1 (IntAct/BioGRID) [PMID 25416956]; GRHL3 (IntAct) [PMID 33179750]; HHEX (IntAct) [PMID 33179750]; HMGCS1 (BioGRID) [PMID 33961781]; HSPG2 (BioGRID) [PMID 33961781]; KEAP1 (BioGRID) [PMID 33961781]; LDAF1 (BioGRID) [PMID 33961781]; MAEA (BioGRID) [PMID 33961781]; MCRIP2 (BioGRID) [PMID 33961781]; NEDD8-MDP1 (BioGRID) [PMID 33961781]; NFATC2 (IntAct) [PMID 33179750]; NR1D1 (IntAct) [PMID 33179750]; NR1D2 (IntAct) [PMID 33179750]; NR1H4 (IntAct) [PMID 33179750].
IL17F interacts with NR2C2 (IntAct) [PMID 33179750]; OLIG1 (IntAct) [PMID 33179750]; PDPN (BioGRID) [PMID 33961781]; POTEF (BioGRID) [PMID 33961781]; PPARA (IntAct) [PMID 33179750]; PPARG (IntAct) [PMID 33179750]; PPIL3 (BioGRID) [PMID 33961781]; PRKCI (BioGRID) [PMID 33961781]; PRPF6 (BioGRID) [PMID 33961781]; RANBP10 (BioGRID) [PMID 33961781]; RANBP9 (BioGRID) [PMID 33961781]; RHOU (BioGRID) [PMID 26598620]; RORA (IntAct) [PMID 33179750]; RORC (IntAct) [PMID 33179750]; RXRG (IntAct) [PMID 33179750]; SDHD (BioGRID) [PMID 33961781]; SEC24D (BioGRID) [PMID 33961781]; SOX14 (IntAct) [PMID 33179750]; SQSTM1 (BioGRID) [PMID 33961781]; TBL1X (BioGRID) [PMID 33961781]; VCAN (BioGRID) [PMID 33961781]; VWDE (BioGRID) [PMID 33961781]; ZMYND19 (BioGRID) [PMID 33961781]; ZNF281 (IntAct) [PMID 33179750].